Organism: Sus scrofa
Source: Gene Ontology annotations
Aspect: biological process
Evidence codes: IEA electronic annotation

Genes annotated directly (3):
- NR1H3 (nuclear receptor subfamily 1 group H member 3): involved in, IEA
- RAB18 (RAB18, member RAS oncogene family): involved in, IEA
- ABCD1 (ATP binding cassette subfamily D member 1): involved in, IEA

Further genes annotated to more specific terms (62):
- GPHRA (golgi pH regulator A)
- ABCA5 (ATP binding cassette subfamily A member 5)
- OSBPL1A (oxysterol binding protein like 1A)
- PNLIPRP1 (pancreatic lipase related protein 1)
- LIPC (lipase C, hepatic type)
- ABCA2 (ATP binding cassette subfamily A member 2)
- SOAT2
- MED13 (mediator complex subunit 13)
- LPL (lipoprotein lipase)
- NR1D1 (nuclear receptor subfamily 1 group D member 1)
- HDAC9 (histone deacetylase 9)
- PNLIPRP2 (pancreatic lipase related protein 2)
- GRAMD1B (GRAM domain containing 1B)
- SCARB1 (scavenger receptor class B member 1)
- APOA5 (apolipoprotein A5)
- HSDL2 (hydroxysteroid dehydrogenase like 2)
- MYLIP (myosin regulatory light chain interacting protein)
- CYP7B1 (cytochrome P450 family 7 subfamily B member 1)
- PLA2G12B (phospholipase A2 group XIIB)
- ABCA1 (ATP binding cassette subfamily A member 1)
- PLPP6
- LIMA1 (LIM domain and actin binding 1)
- ABCG1 (ATP binding cassette subfamily G member 1)
- CYP7A1 (cytochrome P450 family 7 subfamily A member 1)
- NR1H2 (nuclear receptor subfamily 1 group H member 2)
- CYP39A1 (cytochrome P450 family 39 subfamily A member 1)
- LDLRAP1 (low density lipoprotein receptor adaptor protein 1)
- RALY (RALY heterogeneous nuclear ribonucleoprotein)
- NPC1L1 (NPC1 like intracellular cholesterol transporter 1)
- CD24
- APOA4 (apolipoprotein A4)
- NPC1 (NPC intracellular cholesterol transporter 1)
- LCAT (lecithin-cholesterol acyltransferase)
- RILP (Rab interacting lysosomal protein)
- ABCG8 (ATP binding cassette subfamily G member 8)
- PNLIPRP3 (pancreatic lipase related protein 3)
- PNLIP (pancreatic lipase)
- TTC39B (tetratricopeptide repeat domain 39B)
- APOE (apolipoprotein E)
- MTTP (microsomal triglyceride transfer protein)
- LRP5 (LDL receptor related protein 5)
- LDLR (low density lipoprotein receptor)
- DCTN1 (dynactin subunit 1)
- HNF4A (hepatocyte nuclear factor 4 alpha)
- INSIG1 (insulin induced gene 1)
- ANGPTL3 (angiopoietin like 3)
- TSKU (tsukushi, small leucine rich proteoglycan)
- CES1 (carboxylesterase 1)
- APOC3 (apolipoprotein C3)
- APOB (apolipoprotein B)
- TMEM97 (transmembrane protein 97)
- LIPG (lipase G, endothelial type)
- PCSK9 (proprotein convertase subtilisin/kexin type 9)
- IL18 (interleukin 18)
- TTC39D (tetratricopeptide repeat domain 39D)
- EPHX2 (epoxide hydrolase 2)
- LAMTOR1 (late endosomal/lysosomal adaptor, MAPK and MTOR activator 1)
- ABCG5 (ATP binding cassette subfamily G member 5)
- ABCG4 (ATP binding cassette subfamily G member 4)
- SOAT1
- LDAH (lipid droplet associated hydrolase)
- NR1H4 (nuclear receptor subfamily 1 group H member 4)

GO term: sterol homeostasis
Any process involved in the maintenance of an internal steady state of sterol within an organism or cell.
Identifier: GO:0055092
Parent terms: is a lipid homeostasis
Child terms with annotated genes: cholesterol homeostasis (63)
